Organism: Homo sapiens
Source: DSigDB
Evidence: Therapeutic Target Database

Inhibitor (10):
- AKT1 (AKT serine/threonine kinase 1)
- AKT2 (AKT serine/threonine kinase 2)
- AKT3 (AKT serine/threonine kinase 3)
- GSK3B (glycogen synthase kinase 3 beta)
- PRKCB (protein kinase C beta)
- PRKCD (protein kinase C delta)
- PRKCE (protein kinase C epsilon)
- PRKCH (protein kinase C eta)
- PRKCQ (protein kinase C theta)
- ROCK1 (Rho associated coiled-coil containing protein kinase 1)

Compound: GSK690693
